# SMAD binding (GO:0046332)

Organism: Homo sapiens
Source: miEAA, GO Annotations indirect mature

microRNAs (1174):
hsa-miR-194-5p, hsa-let-7b-5p, hsa-miR-4255, hsa-let-7e-5p, hsa-miR-1296-3p, hsa-miR-3678-3p, hsa-miR-3689b-3p, hsa-miR-23b-3p, hsa-miR-329-3p, hsa-miR-4299, hsa-miR-4282, hsa-miR-125a-5p, hsa-miR-942-5p, hsa-miR-6790-5p, hsa-miR-548ai, hsa-miR-4700-5p, hsa-miR-27a-3p, hsa-miR-149-5p, hsa-miR-6855-5p, hsa-miR-650, hsa-miR-4498, hsa-miR-6734-3p, hsa-miR-5089-5p, hsa-miR-548f-3p, hsa-miR-6127,
hsa-miR-212-3p, hsa-miR-4728-3p, hsa-miR-4294, hsa-miR-3671, hsa-miR-30c-1-3p, hsa-miR-6806-5p, hsa-miR-105-5p, hsa-miR-3612, hsa-miR-410-3p, hsa-miR-4727-3p, hsa-miR-4795-3p, hsa-miR-32-5p, hsa-miR-2392, hsa-miR-6778-3p, hsa-let-7g-3p, hsa-miR-4660, hsa-miR-17-3p, hsa-miR-1277-5p, hsa-miR-503-3p, hsa-miR-454-3p, hsa-miR-6878-5p, hsa-miR-1228-3p, hsa-miR-744-5p, hsa-miR-4488, hsa-miR-3681-3p,
hsa-miR-3667-3p, hsa-miR-4670-3p, hsa-miR-548aq-3p, hsa-miR-1267, hsa-miR-4328, hsa-miR-365a-3p, hsa-miR-4524a-3p, hsa-miR-206, hsa-miR-4796-5p, hsa-miR-4762-5p, hsa-miR-7111-3p, hsa-miR-1178-3p, hsa-miR-6823-5p, hsa-miR-3191-5p, hsa-miR-4433a-5p, hsa-miR-1976, hsa-miR-512-5p, hsa-miR-3175, hsa-miR-6863, hsa-miR-149-3p, hsa-miR-1250-3p, hsa-miR-6821-3p, hsa-miR-3153, hsa-miR-4423-5p, hsa-let-7g-5p,
hsa-miR-1237-5p, hsa-miR-4495, hsa-miR-6825-5p, hsa-miR-186-5p, hsa-miR-588, hsa-miR-515-5p, hsa-miR-6894-5p, hsa-miR-378c, hsa-miR-139-3p, hsa-miR-3140-3p, hsa-miR-519e-5p, hsa-miR-5100, hsa-miR-4691-5p, hsa-miR-6812-3p, hsa-miR-4329, hsa-miR-1252-3p, hsa-miR-22-3p, hsa-miR-8063, hsa-miR-106b-5p, hsa-miR-4649-3p, hsa-miR-4708-3p, hsa-miR-499b-3p, hsa-miR-2116-3p, hsa-miR-6880-5p, hsa-miR-513a-5p,
hsa-miR-615-3p, hsa-miR-6864-5p, hsa-miR-342-3p, hsa-miR-6779-3p, hsa-miR-146a-5p, hsa-miR-7112-5p, hsa-miR-5004-5p, hsa-miR-4668-5p, hsa-miR-1237-3p, hsa-miR-3199, hsa-miR-4522, hsa-miR-3613-5p, hsa-miR-134-3p, hsa-miR-7111-5p, hsa-miR-519c-3p, hsa-miR-324-5p, hsa-miR-507, hsa-miR-877-3p, hsa-miR-885-3p, hsa-miR-5002-5p, hsa-miR-4676-3p, hsa-miR-4728-5p, hsa-miR-5702, hsa-miR-6722-3p, hsa-miR-181a-5p,
hsa-miR-520b-3p, hsa-miR-194-3p, hsa-miR-518a-3p, hsa-miR-548z, hsa-miR-4286, hsa-miR-6808-5p, hsa-miR-6851-5p, hsa-miR-4480, hsa-miR-375-3p, hsa-miR-6870-5p, hsa-miR-205-5p, hsa-miR-3667-5p, hsa-miR-1244, hsa-miR-6872-5p, hsa-miR-4784, hsa-miR-491-3p, hsa-miR-1276, hsa-miR-3921, hsa-miR-5089-3p, hsa-miR-125b-5p, hsa-miR-7157-3p, hsa-miR-101-3p, hsa-miR-6840-3p, hsa-miR-518b, hsa-miR-5689,
hsa-miR-6086, hsa-miR-4701-5p, hsa-miR-488-3p, hsa-miR-1207-5p, hsa-miR-4261, hsa-miR-548t-5p, hsa-miR-5193, hsa-miR-4290, hsa-miR-1911-3p, hsa-miR-490-5p, hsa-miR-335-5p, hsa-miR-7156-3p, hsa-miR-5696, hsa-miR-3616-3p, hsa-miR-3155b, hsa-miR-2681-3p, hsa-miR-7849-3p, hsa-let-7f-5p, hsa-miR-4753-5p, hsa-miR-5571-3p, hsa-miR-6868-3p, hsa-miR-519d-3p, hsa-miR-6781-5p, hsa-miR-7158-3p, hsa-miR-203b-3p,
hsa-miR-548am-3p, hsa-miR-552-3p, hsa-miR-1226-3p, hsa-miR-107, hsa-miR-6889-3p, hsa-miR-4462, hsa-miR-4768-3p, hsa-miR-141-3p, hsa-miR-630, hsa-miR-148a-3p, hsa-let-7a-5p, hsa-miR-551b-5p, hsa-miR-6864-3p, hsa-miR-4804-3p, hsa-miR-7114-5p, hsa-miR-302e, hsa-miR-548at-3p, hsa-miR-6131, hsa-miR-3184-3p, hsa-miR-6506-5p, hsa-miR-6501-5p, hsa-miR-16-1-3p, hsa-miR-195-5p, hsa-miR-6843-3p, hsa-miR-223-5p,
hsa-miR-381-3p, hsa-miR-151b, hsa-miR-520c-3p, hsa-miR-1200, hsa-miR-6862-3p, hsa-miR-466, hsa-miR-570-3p, hsa-miR-6737-3p, hsa-miR-4801, hsa-miR-1246, hsa-miR-665, hsa-miR-1301-5p, hsa-miR-6791-3p, hsa-miR-548e-3p, hsa-miR-3133, hsa-miR-300, hsa-miR-4479, hsa-miR-4510, hsa-miR-6507-3p, hsa-miR-196a-3p, hsa-miR-3144-3p, hsa-miR-6742-5p, hsa-miR-1238-5p, hsa-miR-1827, hsa-miR-5584-5p,
hsa-miR-1197, hsa-miR-449c-5p, hsa-miR-4483, hsa-miR-6758-5p, hsa-miR-4264, hsa-miR-765, hsa-miR-30e-3p, hsa-miR-4283, hsa-miR-183-5p, hsa-miR-885-5p, hsa-miR-183-3p, hsa-miR-4709-3p, hsa-miR-6792-3p, hsa-miR-4753-3p, hsa-miR-1229-3p, hsa-miR-219a-1-3p, hsa-miR-378i, hsa-miR-450a-1-3p, hsa-miR-1321, hsa-miR-382-3p, hsa-miR-6770-5p, hsa-miR-497-5p, hsa-miR-4266, hsa-miR-6829-5p, hsa-miR-6511a-5p,
hsa-miR-513a-3p, hsa-miR-548g-5p, hsa-miR-433-3p, hsa-miR-411-5p, hsa-miR-378b, hsa-miR-6824-3p, hsa-miR-134-5p, hsa-miR-891a-3p, hsa-miR-2277-5p, hsa-miR-6816-3p, hsa-miR-4311, hsa-miR-181b-5p, hsa-miR-670-3p, hsa-miR-5007-3p, hsa-miR-7155-5p, hsa-miR-34b-3p, hsa-miR-4765, hsa-miR-320a-3p, hsa-miR-526b-5p, hsa-miR-4443, hsa-miR-4723-3p, hsa-miR-519b-3p, hsa-miR-6715a-3p, hsa-miR-371b-5p, hsa-miR-222-3p,
hsa-miR-7110-3p, hsa-miR-7975, hsa-miR-1180-3p, hsa-miR-545-5p, hsa-miR-126-5p, hsa-miR-580-3p, hsa-miR-548d-3p, hsa-miR-342-5p, hsa-miR-4454, hsa-miR-875-5p, hsa-miR-1301-3p, hsa-miR-520d-3p, hsa-miR-4435, hsa-miR-6742-3p, hsa-miR-4314, hsa-miR-330-5p, hsa-miR-7107-5p, hsa-miR-3183, hsa-miR-193b-3p, hsa-miR-3688-3p, hsa-miR-188-5p, hsa-miR-422a, hsa-miR-200b-3p, hsa-miR-6766-3p, hsa-miR-664b-3p,
hsa-miR-6760-3p, hsa-miR-423-5p, hsa-miR-4425, hsa-miR-490-3p, hsa-miR-576-5p, hsa-miR-320c, hsa-miR-4524a-5p, hsa-miR-4463, hsa-miR-656-5p, hsa-miR-4768-5p, hsa-miR-140-3p, hsa-miR-505-3p, hsa-miR-4711-5p, hsa-miR-8070, hsa-miR-3924, hsa-miR-330-3p, hsa-miR-4496, hsa-miR-1249-5p, hsa-miR-6739-5p, hsa-miR-199a-5p, hsa-miR-34b-5p, hsa-miR-106b-3p, hsa-miR-485-3p, hsa-miR-219a-5p, hsa-miR-3173-5p,
hsa-miR-6796-3p, hsa-miR-23a-3p, hsa-miR-486-3p, hsa-miR-495-5p, hsa-miR-610, hsa-miR-302d-3p, hsa-miR-6838-5p, hsa-miR-548a-3p, hsa-miR-3688-5p, hsa-miR-3646, hsa-miR-550a-5p, hsa-miR-1233-5p, hsa-miR-3666, hsa-miR-6817-3p, hsa-miR-6716-5p, hsa-miR-1208, hsa-miR-4646-3p, hsa-miR-7-5p, hsa-miR-370-3p, hsa-miR-6893-3p, hsa-miR-1266-3p, hsa-miR-361-3p, hsa-miR-4762-3p, hsa-miR-6881-3p, hsa-miR-6883-5p,
hsa-miR-338-5p, hsa-miR-302d-5p, hsa-miR-6888-3p, hsa-miR-323a-5p, hsa-miR-518f-3p, hsa-miR-6822-5p, hsa-miR-363-3p, hsa-miR-367-3p, hsa-miR-371a-5p, hsa-miR-646, hsa-miR-495-3p, hsa-miR-6758-3p, hsa-miR-6736-3p, hsa-miR-4474-3p, hsa-miR-3670, hsa-miR-6820-5p, hsa-miR-516b-5p, hsa-miR-455-3p, hsa-miR-208a-5p, hsa-miR-200a-3p, hsa-miR-374b-5p, hsa-miR-1224-3p, hsa-miR-7977, hsa-miR-4692, hsa-miR-4455,
hsa-miR-500b-3p, hsa-miR-181c-5p, hsa-miR-1324, hsa-miR-4755-5p, hsa-miR-525-3p, hsa-miR-6847-5p, hsa-miR-5706, hsa-miR-153-5p, hsa-miR-548ax, hsa-miR-1185-2-3p, hsa-miR-21-5p, hsa-miR-520a-3p, hsa-miR-548aj-5p, hsa-miR-5585-3p, hsa-miR-503-5p, hsa-miR-4760-5p, hsa-miR-874-5p, hsa-miR-4420, hsa-miR-511-5p, hsa-miR-30a-3p, hsa-miR-4705, hsa-miR-6859-5p, hsa-miR-34c-5p, hsa-miR-3150b-3p, hsa-miR-623,
hsa-miR-5680, hsa-miR-361-5p, hsa-miR-4316, hsa-miR-3662, hsa-miR-5588-3p, hsa-miR-524-5p, hsa-miR-190b-5p, hsa-miR-4650-5p, hsa-let-7i-5p, hsa-miR-365b-5p, hsa-miR-3620-5p, hsa-miR-548az-5p, hsa-miR-4322, hsa-miR-373-5p, hsa-miR-548u, hsa-miR-6848-3p, hsa-miR-6877-5p, hsa-miR-4651, hsa-miR-3920, hsa-miR-558, hsa-miR-6793-5p, hsa-miR-378a-3p, hsa-miR-153-3p, hsa-miR-338-3p, hsa-miR-139-5p,
hsa-miR-1343-3p, hsa-miR-142-3p, hsa-miR-5572, hsa-miR-200a-5p, hsa-miR-6848-5p, hsa-miR-18a-3p, hsa-miR-1245a, hsa-miR-4724-5p, hsa-miR-378a-5p, hsa-miR-6830-5p, hsa-miR-6072, hsa-miR-892c-5p, hsa-let-7c-5p, hsa-miR-15a-5p, hsa-miR-586, hsa-miR-151a-5p, hsa-miR-892b, hsa-miR-548ay-3p, hsa-miR-595, hsa-miR-8054, hsa-miR-5690, hsa-miR-298, hsa-miR-378h, hsa-miR-548n, hsa-miR-526b-3p,
hsa-miR-23a-5p, hsa-miR-4654, hsa-miR-663a, hsa-miR-524-3p, hsa-miR-6869-5p, hsa-miR-561-5p, hsa-miR-6856-5p, hsa-miR-1245b-3p, hsa-miR-4723-5p, hsa-miR-5688, hsa-miR-6894-3p, hsa-miR-548l, hsa-miR-6773-5p, hsa-miR-302b-5p, hsa-miR-603, hsa-miR-7162-3p, hsa-miR-374b-3p, hsa-miR-1293, hsa-miR-6818-5p, hsa-miR-409-3p, hsa-miR-548f-5p, hsa-miR-4277, hsa-miR-3615, hsa-miR-20b-5p, hsa-miR-6731-5p,
hsa-miR-365a-5p, hsa-miR-2276-3p, hsa-miR-6887-3p, hsa-miR-4675, hsa-miR-4775, hsa-miR-18b-5p, hsa-miR-6853-3p, hsa-miR-100-5p, hsa-miR-369-5p, hsa-miR-3147, hsa-miR-590-5p, hsa-miR-8485, hsa-miR-19b-3p, hsa-miR-6764-3p, hsa-miR-203a-3p, hsa-miR-5010-5p, hsa-miR-142-5p, hsa-miR-4720-3p, hsa-miR-616-5p, hsa-miR-31-5p, hsa-miR-2115-5p, hsa-miR-92b-3p, hsa-miR-8052, hsa-miR-6891-3p, hsa-miR-7112-3p,
hsa-miR-4666a-3p, hsa-miR-3609, hsa-miR-4653-5p, hsa-miR-4438, hsa-miR-6715b-3p, hsa-miR-3677-5p, hsa-miR-4270, hsa-miR-30b-3p, hsa-miR-4778-5p, hsa-miR-27b-5p, hsa-miR-6502-5p, hsa-miR-23c, hsa-miR-4763-5p, hsa-miR-425-5p, hsa-miR-6733-5p, hsa-miR-148b-3p, hsa-miR-654-5p, hsa-miR-135a-5p, hsa-miR-548bb-3p, hsa-miR-6799-5p, hsa-miR-19a-3p, hsa-miR-9500, hsa-miR-1910-3p, hsa-miR-6789-5p, hsa-miR-4684-5p,
hsa-miR-619-5p, hsa-miR-3192-5p, hsa-miR-193a-3p, hsa-miR-4253, hsa-miR-604, hsa-miR-4659a-3p, hsa-miR-5698, hsa-miR-302b-3p, hsa-miR-6862-5p, hsa-miR-195-3p, hsa-miR-10a-3p, hsa-miR-548ao-5p, hsa-miR-6507-5p, hsa-miR-606, hsa-miR-6807-5p, hsa-miR-939-3p, hsa-miR-4743-3p, hsa-miR-6515-5p, hsa-miR-196b-5p, hsa-miR-3689a-3p, hsa-miR-452-5p, hsa-miR-1468-3p, hsa-miR-4537, hsa-miR-4502, hsa-miR-762,
hsa-miR-7159-5p, hsa-miR-4697-5p, hsa-miR-301a-5p, hsa-miR-30c-2-3p, hsa-miR-16-5p, hsa-miR-8061, hsa-miR-302f, hsa-miR-548k, hsa-miR-6873-5p, hsa-miR-6130, hsa-miR-5196-5p, hsa-miR-508-3p, hsa-miR-362-3p, hsa-miR-548o-3p, hsa-miR-506-5p, hsa-miR-505-5p, hsa-miR-4731-3p, hsa-miR-221-3p, hsa-miR-6083, hsa-miR-3927-3p, hsa-miR-6833-3p, hsa-miR-140-5p, hsa-miR-6748-5p, hsa-miR-5047, hsa-miR-564,
hsa-miR-374c-5p, hsa-miR-2110, hsa-miR-449a, hsa-miR-6756-3p, hsa-miR-182-5p, hsa-miR-557, hsa-miR-376c-3p, hsa-miR-196a-5p, hsa-miR-4678, hsa-miR-1304-5p, hsa-miR-6795-3p, hsa-miR-4279, hsa-miR-511-3p, hsa-miR-132-3p, hsa-miR-624-3p, hsa-miR-487a-3p, hsa-miR-33b-3p, hsa-miR-7515, hsa-miR-6787-5p, hsa-miR-8080, hsa-miR-3689d, hsa-miR-15b-5p, hsa-miR-4263, hsa-miR-653-3p, hsa-miR-6783-3p,
hsa-miR-128-2-5p, hsa-miR-146a-3p, hsa-miR-4782-5p, hsa-miR-4458, hsa-miR-3606-3p, hsa-miR-764, hsa-miR-6499-3p, hsa-miR-6835-3p, hsa-miR-4418, hsa-miR-1908-5p, hsa-miR-130a-5p, hsa-miR-590-3p, hsa-miR-5008-3p, hsa-miR-520e-3p, hsa-miR-6780a-3p, hsa-miR-548ac, hsa-miR-6737-5p, hsa-miR-6129, hsa-miR-5002-3p, hsa-miR-3529-3p, hsa-miR-6089, hsa-miR-624-5p, hsa-let-7f-1-3p, hsa-miR-7161-5p, hsa-miR-17-5p,
hsa-miR-451b, hsa-miR-3679-3p, hsa-miR-6797-5p, hsa-miR-548h-3p, hsa-miR-6513-3p, hsa-miR-19a-5p, hsa-miR-4658, hsa-miR-4671-3p, hsa-miR-6504-3p, hsa-miR-6750-5p, hsa-miR-4764-5p, hsa-miR-6814-3p, hsa-miR-8089, hsa-miR-6133, hsa-miR-200c-5p, hsa-miR-4779, hsa-miR-3616-5p, hsa-miR-637, hsa-miR-1587, hsa-miR-4656, hsa-miR-3127-3p, hsa-miR-550a-3p, hsa-miR-541-5p, hsa-miR-4799-5p, hsa-miR-8085,
hsa-miR-145-5p, hsa-miR-6826-3p, hsa-miR-192-3p, hsa-miR-2276-5p, hsa-miR-5590-3p, hsa-miR-574-5p, hsa-miR-4649-5p, hsa-miR-4769-5p, hsa-miR-3916, hsa-let-7b-3p, hsa-miR-6867-5p, hsa-miR-24-3p, hsa-miR-4473, hsa-miR-6795-5p, hsa-miR-548j-3p, hsa-miR-6852-5p, hsa-miR-1273h-5p, hsa-miR-4257, hsa-miR-6788-5p, hsa-miR-200b-5p, hsa-miR-3154, hsa-miR-4323, hsa-miR-6754-5p, hsa-miR-1909-3p, hsa-miR-4465,
hsa-miR-6757-5p, hsa-miR-144-3p, hsa-miR-1304-3p, hsa-miR-34c-3p, hsa-miR-125a-3p, hsa-miR-6753-5p, hsa-miR-181b-3p, hsa-miR-4318, hsa-miR-146b-3p, hsa-miR-202-3p, hsa-miR-5681b, hsa-miR-4713-5p, hsa-miR-4441, hsa-miR-1279, hsa-miR-486-5p, hsa-miR-3157-3p, hsa-miR-936, hsa-let-7f-2-3p, hsa-miR-33a-3p, hsa-miR-377-5p, hsa-miR-512-3p, hsa-miR-4699-3p, hsa-miR-301a-3p, hsa-miR-541-3p, hsa-miR-6516-5p,
hsa-miR-518d-3p, hsa-miR-6780a-5p, hsa-miR-5692a, hsa-miR-4433b-5p, hsa-miR-6824-5p, hsa-miR-96-5p, hsa-miR-4315, hsa-miR-7157-5p, hsa-miR-3121-3p, hsa-miR-150-5p, hsa-miR-6501-3p, hsa-miR-4514, hsa-miR-29a-5p, hsa-miR-424-5p, hsa-miR-5585-5p, hsa-miR-29b-3p, hsa-miR-130b-5p, hsa-miR-148a-5p, hsa-miR-6505-5p, hsa-miR-638, hsa-miR-585-5p, hsa-miR-584-3p, hsa-miR-647, hsa-miR-3122, hsa-miR-301b-3p,
hsa-miR-3143, hsa-miR-27b-3p, hsa-miR-4296, hsa-miR-4659b-3p, hsa-miR-3138, hsa-miR-4695-3p, hsa-miR-5692c, hsa-miR-889-3p, hsa-miR-3120-5p, hsa-miR-873-3p, hsa-miR-4428, hsa-miR-6816-5p, hsa-miR-4704-5p, hsa-miR-6870-3p, hsa-miR-4635, hsa-miR-3177-5p, hsa-miR-6078, hsa-miR-520h, hsa-miR-642a-5p, hsa-miR-4667-5p, hsa-miR-548ao-3p, hsa-miR-5693, hsa-miR-3925-5p, hsa-miR-6853-5p, hsa-miR-4505,
hsa-miR-2467-5p, hsa-miR-3934-5p, hsa-miR-4772-3p, hsa-miR-450b-5p, hsa-miR-3978, hsa-miR-6846-3p, hsa-miR-379-5p, hsa-miR-4693-3p, hsa-miR-30a-5p, hsa-miR-2467-3p, hsa-miR-548ae-3p, hsa-miR-4445-5p, hsa-miR-3942-3p, hsa-miR-582-5p, hsa-miR-7108-3p, hsa-miR-548av-3p, hsa-miR-23b-5p, hsa-miR-548ag, hsa-miR-138-1-3p, hsa-miR-26b-5p, hsa-miR-6778-5p, hsa-miR-8079, hsa-miR-3672, hsa-miR-369-3p, hsa-miR-4439,
hsa-miR-103a-3p, hsa-miR-3179, hsa-miR-6080, hsa-miR-6729-5p, hsa-miR-548ah-3p, hsa-miR-1281, hsa-miR-449b-5p, hsa-miR-296-5p, hsa-miR-4732-5p, hsa-miR-4492, hsa-miR-1299, hsa-miR-4521, hsa-miR-203a-5p, hsa-miR-6832-5p, hsa-miR-548ah-5p, hsa-miR-4722-3p, hsa-miR-579-3p, hsa-miR-4751, hsa-miR-99a-5p, hsa-miR-6889-5p, hsa-miR-3136-5p, hsa-miR-766-5p, hsa-miR-3941, hsa-miR-769-3p, hsa-miR-6876-5p,
hsa-miR-4327, hsa-miR-6857-5p, hsa-miR-3180-3p, hsa-miR-520g-3p, hsa-miR-4484, hsa-miR-1205, hsa-miR-129-5p, hsa-miR-4260, hsa-miR-6772-5p, hsa-miR-633, hsa-miR-6859-3p, hsa-miR-93-5p, hsa-miR-887-5p, hsa-miR-25-5p, hsa-miR-548av-5p, hsa-miR-5787, hsa-miR-6802-3p, hsa-miR-509-3-5p, hsa-miR-124-3p, hsa-miR-539-3p, hsa-miR-6724-5p, hsa-miR-4742-3p, hsa-miR-3156-5p, hsa-miR-450b-3p, hsa-miR-374a-5p,
hsa-miR-1253, hsa-miR-1264, hsa-miR-6886-5p, hsa-miR-662, hsa-miR-4652-3p, hsa-miR-4533, hsa-miR-26a-5p, hsa-miR-6879-3p, hsa-miR-3151-5p, hsa-miR-548v, hsa-miR-8069, hsa-miR-128-1-5p, hsa-miR-1-3p, hsa-miR-137-3p, hsa-miR-544b, hsa-miR-372-5p, hsa-miR-4752, hsa-miR-660-3p, hsa-miR-655-3p, hsa-miR-874-3p, hsa-miR-378d, hsa-miR-373-3p, hsa-miR-340-5p, hsa-miR-6766-5p, hsa-miR-4524b-5p,
hsa-miR-4729, hsa-miR-4324, hsa-miR-34a-5p, hsa-miR-1207-3p, hsa-miR-548x-5p, hsa-miR-6819-5p, hsa-miR-3976, hsa-miR-4525, hsa-miR-7108-5p, hsa-miR-493-5p, hsa-miR-6513-5p, hsa-miR-1224-5p, hsa-miR-1323, hsa-miR-6798-5p, hsa-miR-591, hsa-miR-372-3p, hsa-miR-937-5p, hsa-miR-6893-5p, hsa-miR-6799-3p, hsa-miR-6875-3p, hsa-miR-2052, hsa-miR-378e, hsa-miR-4271, hsa-miR-3065-5p, hsa-miR-548m,
hsa-miR-4489, hsa-miR-4700-3p, hsa-miR-4262, hsa-miR-106a-5p, hsa-miR-5197-3p, hsa-miR-7151-3p, hsa-miR-449c-3p, hsa-miR-301b-5p, hsa-miR-6830-3p, hsa-miR-6784-3p, hsa-miR-4476, hsa-miR-8083, hsa-miR-3155a, hsa-miR-4797-3p, hsa-miR-7853-5p, hsa-miR-92a-3p, hsa-miR-4739, hsa-miR-185-3p, hsa-miR-548ba, hsa-miR-1915-3p, hsa-miR-136-3p, hsa-miR-629-5p, hsa-miR-532-3p, hsa-miR-609, hsa-miR-3680-3p,
hsa-miR-648, hsa-miR-4690-5p, hsa-miR-4757-5p, hsa-miR-6836-5p, hsa-miR-627-5p, hsa-miR-484, hsa-miR-5001-5p, hsa-miR-135b-5p, hsa-miR-186-3p, hsa-miR-4485-5p, hsa-miR-5681a, hsa-miR-4756-5p, hsa-miR-573, hsa-miR-208b-5p, hsa-miR-2053, hsa-miR-892c-3p, hsa-miR-4712-3p, hsa-miR-4789-5p, hsa-miR-4500, hsa-miR-548ar-3p, hsa-miR-335-3p, hsa-miR-519a-3p, hsa-miR-3657, hsa-miR-95-5p, hsa-miR-485-5p,
hsa-miR-4758-5p, hsa-miR-4467, hsa-miR-8055, hsa-miR-323a-3p, hsa-miR-1185-1-3p, hsa-miR-211-5p, hsa-miR-331-3p, hsa-miR-3196, hsa-miR-4648, hsa-miR-4313, hsa-miR-6831-5p, hsa-let-7d-5p, hsa-miR-202-5p, hsa-miR-181d-5p, hsa-miR-4731-5p, hsa-miR-33b-5p, hsa-miR-331-5p, hsa-miR-141-5p, hsa-miR-4295, hsa-miR-6783-5p, hsa-miR-5010-3p, hsa-miR-5586-3p, hsa-miR-518c-5p, hsa-miR-216b-5p, hsa-miR-4646-5p,
hsa-miR-1972, hsa-miR-20a-5p, hsa-miR-5011-5p, hsa-miR-8062, hsa-miR-5003-3p, hsa-miR-3187-3p, hsa-miR-133a-5p, hsa-miR-3913-5p, hsa-miR-374a-3p, hsa-miR-6511a-3p, hsa-miR-487b-3p, hsa-miR-92a-1-5p, hsa-miR-6812-5p, hsa-miR-3162-3p, hsa-miR-5000-5p, hsa-miR-3529-5p, hsa-miR-4789-3p, hsa-miR-190a-5p, hsa-miR-3690, hsa-miR-543, hsa-miR-3159, hsa-let-7a-3p, hsa-miR-5701, hsa-miR-6760-5p, hsa-miR-138-5p,
hsa-miR-4272, hsa-miR-1470, hsa-miR-4738-3p, hsa-miR-6744-3p, hsa-miR-570-5p, hsa-miR-6132, hsa-miR-934, hsa-miR-7106-5p, hsa-miR-34a-3p, hsa-miR-711, hsa-miR-4638-3p, hsa-miR-627-3p, hsa-miR-6756-5p, hsa-miR-548g-3p, hsa-miR-548aw, hsa-miR-583, hsa-miR-30b-5p, hsa-miR-4501, hsa-miR-5589-5p, hsa-miR-4763-3p, hsa-miR-4767, hsa-miR-6793-3p, hsa-miR-296-3p, hsa-miR-3689c, hsa-miR-4446-5p,
hsa-miR-4782-3p, hsa-miR-2682-5p, hsa-miR-7113-5p, hsa-miR-25-3p, hsa-miR-548x-3p, hsa-miR-6727-3p, hsa-miR-302c-3p, hsa-miR-1247-3p, hsa-miR-6134, hsa-miR-608, hsa-miR-6790-3p, hsa-miR-4747-5p, hsa-miR-154-5p, hsa-miR-1271-3p, hsa-miR-1909-5p, hsa-miR-18a-5p, hsa-miR-4664-5p, hsa-miR-944, hsa-miR-147a, hsa-let-7a-2-3p, hsa-miR-6887-5p, hsa-miR-548az-3p, hsa-miR-204-3p, hsa-miR-431-5p, hsa-miR-4671-5p,
hsa-miR-1234-3p, hsa-miR-216a-3p, hsa-miR-2113, hsa-miR-4695-5p, hsa-miR-924, hsa-miR-130b-3p, hsa-miR-3148, hsa-miR-548c-3p, hsa-miR-6755-3p, hsa-miR-3140-5p, hsa-miR-1297, hsa-miR-3186-3p, hsa-miR-3200-5p, hsa-miR-6764-5p, hsa-miR-4800-5p, hsa-miR-155-5p, hsa-miR-7152-5p, hsa-miR-1238-3p, hsa-miR-1283, hsa-miR-302a-3p, hsa-miR-4643, hsa-miR-1914-5p, hsa-miR-326, hsa-miR-197-3p, hsa-miR-128-3p,
hsa-miR-9-5p, hsa-miR-6511b-3p, hsa-miR-150-3p, hsa-miR-4278, hsa-miR-127-3p, hsa-miR-6769b-3p, hsa-miR-509-5p, hsa-miR-577, hsa-let-7c-3p, hsa-miR-6077, hsa-miR-4469, hsa-miR-376a-5p, hsa-miR-3613-3p, hsa-miR-6829-3p, hsa-miR-4726-3p, hsa-miR-548e-5p, hsa-miR-943, hsa-miR-6780b-5p, hsa-miR-185-5p, hsa-miR-6777-3p, hsa-miR-629-3p, hsa-miR-3166, hsa-miR-491-5p, hsa-miR-33a-5p, hsa-miR-98-5p,
hsa-miR-760, hsa-miR-122b-5p, hsa-miR-93-3p, hsa-miR-4795-5p, hsa-miR-499a-3p, hsa-miR-433-5p, hsa-miR-520d-5p, hsa-miR-571, hsa-miR-3944-5p, hsa-miR-216a-5p, hsa-miR-4668-3p, hsa-miR-214-3p, hsa-miR-4796-3p, hsa-miR-4672, hsa-miR-30d-3p, hsa-miR-3180, hsa-miR-3973, hsa-miR-222-5p, hsa-miR-548s, hsa-miR-3945, hsa-miR-378f, hsa-miR-4265, hsa-miR-5682, hsa-miR-652-3p, hsa-miR-4790-5p,
hsa-miR-6502-3p, hsa-miR-5088-3p, hsa-miR-4677-3p, hsa-miR-5006-3p, hsa-miR-548aj-3p, hsa-miR-6747-3p, hsa-miR-7160-5p, hsa-miR-550a-3-5p, hsa-miR-5582-3p, hsa-miR-513c-3p, hsa-miR-6890-3p, hsa-miR-3912-5p, hsa-miR-4725-3p, hsa-miR-628-3p, hsa-miR-6779-5p, hsa-miR-651-3p, hsa-miR-30d-5p, hsa-miR-455-5p, hsa-miR-4713-3p, hsa-miR-98-3p, hsa-miR-568, hsa-miR-6749-3p, hsa-miR-3119, hsa-miR-6832-3p, hsa-miR-607,
hsa-miR-5692b, hsa-miR-3125, hsa-miR-448, hsa-miR-5094, hsa-miR-16-2-3p, hsa-miR-6892-3p, hsa-miR-122-5p, hsa-miR-8066, hsa-miR-4310, hsa-miR-3163, hsa-miR-190a-3p, hsa-miR-204-5p, hsa-miR-19b-2-5p, hsa-miR-510-3p, hsa-miR-8084, hsa-miR-2681-5p, hsa-miR-7847-3p, hsa-miR-210-3p, hsa-miR-6840-5p, hsa-miR-6846-5p, hsa-miR-656-3p, hsa-miR-19b-1-5p, hsa-miR-1227-5p, hsa-miR-3170, hsa-miR-8086,
hsa-miR-384, hsa-miR-181b-2-3p, hsa-miR-218-5p, hsa-miR-6873-3p, hsa-miR-6747-5p, hsa-miR-29b-2-5p, hsa-miR-7976, hsa-miR-106a-3p, hsa-miR-6833-5p, hsa-miR-4423-3p, hsa-miR-4450, hsa-miR-219a-2-3p, hsa-miR-4741, hsa-miR-940, hsa-miR-518c-3p, hsa-miR-2115-3p, hsa-miR-6872-3p, hsa-miR-6787-3p, hsa-miR-545-3p, hsa-miR-3192-3p, hsa-miR-4667-3p, hsa-miR-130a-3p, hsa-miR-382-5p, hsa-miR-6785-5p
